Transcription factor: EGR3 (early growth response 3)
Species: Homo sapiens
Database: ChEA3 tissue library, muscle
Content: genes co-expressed with the factor in samples of this tissue

Co-expressed genes (300):
ASTL, TTC21A, DYNLT4, GARIN5B, RP1-47A17.1, NOS2P1, BLZF2P, NR4A2, JAK3, FOSB, TREH, RP11-263F14.3, RCVRN, BICDL2, F3, AK3P5, GPR132, EGR2, CDKL1, DUSP2, GOLGA2P4, CLCF1, ITPRIP, HSP90AA4P, RP1-168P16.3,
RP11-631M6.3, KLF6, PPM1N, MARK2P8, RPL23A, RP11-486B10.4, PPP1R15B, GHSR, RPL3, PLK3, RABGGTB, CMKLR1, CCNL1, OSM, MCL1, RUNX1, MAP3K8, HINT3, PTPRE, SLC17A9, S1PR3, DUSP1, SNHG32, QRFP, MMP19,
NDEL1, RP11-10G15.4, NFKBIZ, C19orf48P, SPATA20P1, RP11-566K11.2, CSRNP1, OPN1SW, SLA, CTRB2, RP1-261D10.1, RAD17P2, RPS16P5, MARK2P6, RP11-354B3.1, RP11-792A8.3, VMP1, SOCS3, SLFNL1, TAF1D, RP11-117N2.2, ITGAX, IL18RAP, CSF3R, TREM1,
SAMSN1, AC008984.7, PCDHA14, IL11, UCN2, ABL2, RP11-423F24.3, GRIN2D, IL1R2, ZNF415P1, MTND5P24, IRF1, LIPN, MTND4P22, MARK2P17, RNF149, FOSL2, RP1-229K20.5, TPRKBP2, SCGB1C1, HAL, ZNF75A, NR4A1, ADGRG3, SPMIP2,
OR7K1P, RP1-229K20.9, RP11-507K12.1, TRAF1, RP1-131F15.2, IQCN, PCNX2, RP11-120K18.3, DOCK5, KB-1592A4.16, RP1-229K20.8, NFKBID, NPC1, RUBCNL, ADAM8, IGFL2, VTI1BP4, MTCO3P5, CD300E, TNC, RFX2, MTCYBP11, NANOGP9, ETV6, TLE3,
TATDN1P1, LDLR, MGAM, TENT4A, CLEC4D, IL18R1, APOBEC3A, LIF, RP11-295B17.6, CRISPLD2, TREML4, KANK4, SLC11A1, TREML5P, AGPAT4, MTND4LP12, CMIP, ISLR, EMP1, EIF4EP1, NABP1, RP11-274J7.3, IL4R, ALOX5, AMZ2P2,
RP1-179N16.3, GCNT7, C20orf173, A3GALT2, SPACA4, AP000860.2, RPS20P15, NFATC2, CEACAM4, MXD1, TGFB1, ENO1P3, MNT, PP2D1, LCP2, NAMPT, PROK1, RP4-639J15.2, GPR84, DCUN1D3, CYP4F3, RP11-1259L22.2, RBMS1P1, RP11-413E6.2, OR2B11,
RGS1, PPRC1, EGR1, RPL35AP32, SLED1, RP1-21O18.3, SCAND3, RP11-1012A1.4, PTHLH, TENM3, KLKP1, KRT18P11, RPS20P22, RP11-182I10.2, PTTG1P1, TLR2, LIMK2, MTCO2P5, RP11-342M1.6, TCAF1P1, SOWAHC, GLIS3, RP11-484D4.3, SORL1, NLRP3,
TCF7, C5orf58, RGS2, CRLF1, TTC39C, MTND3P9, FOS, LILRB3, COL17A1, ZSWIM6, ABC7-481722F1.1, TSHZ3, TLR1, TSKU, XXBAC-B562F10.12, TBC1D10A, DLX2, TMEM165, KDM6B, LRRTM2, RP11-470B22.1, RP11-342F17.1, CSGALNACT2, LYPD3, DOK3,
TNS4, F8A2, ZEB2, NRBF2P4, RP11-114M5.1, CCNG1P1, FAM157A, GPRC5A, NFKB1, TNFAIP3, COL20A1, RP11-391L3.5, FOXC2, BCL3, PLSCR2, BAIAP2L1, CR1, C11orf91, MCTP2, PGAM3P, ANKLE2, OTUB2, CD55, RP11-589M4.4, SLC2A13P1,
TNFRSF10C, MTND6P11, NOP56, NOD2, TRAF3IP3, SNAI1, TMEM59L, CREB3L1, MYO1G, GLULP5, SUSD6, SLC25A37, KRT19P2, CTD-2062F14.2, SACK1G, AC079753.4, MINAR1, CLEC5A, SEC16A, OR10B1P, CEACAM3, USP36, LETM2, SLC12A8, MICAL2,
LRRC32, FPR2, RP11-375N15.1, WHRN, SPCS2P3, PRICKLE2, DNMBP, JUNB, CAMKK2, FOSL1, RP11-93O17.2, RPL31P47, RP11-288K12.1, HIVEP3, RPS20P31, CCNJP2, CYTIP, RP11-420A21.1, IRAK3, SH2D2A, CHD1, TNFSF8, CTD-2207O23.3, C5AR1, GCSAM
